Relations of Homo sapiens NCEH1 in MSigDB transcription factor motif sets, through Pathway Commons

NCEH1 has its expression controlled by ETS1; SPI1.